# yolk sac

Organism: Homo sapiens
Source: Harmonizome dataset TISSUES Text-mining Tissue Protein Expression Evidence Scores
Set type: tissue
Association: protein-tissue associations from automated text-mining of biomedical literature
Measurement: association by text-mining

A membranous sac that is attached to an embryo and encloses food yolk, that is continuous in most forms through the yolk stalk with the intestinal cavity of the embryo, that being abundantly supplied with blood vessels is throughout embryonic life and in some forms later the chief organ of nutrition, and that in placental mammals is nearly vestigial and functions chiefly prior to the elaboration of the placenta. (BRENDA Tissue and Enzyme Source Ontology, BTO_0001471)

Genes (388):
AFP, FRY, LRP2, CUBN, SALL4, GPC3, FCRLB, TAL1, KLF1, RUNX1, GATA2, FCGRT, CDH5, ALB, NMT1, TF, TTR, LMO2, CD34, HBE1, SOX17, MYB, ALPG, GATA6, ALPP,
HBG2, ALPL, GATA4, SPTA1, IHH, EMCN, ETV2, SLC39A4, BMP4, NANOG, CSF1R, FUT4, UBR4, IGF2, ERICH1, HOXB4, SLC23A3, FN1, NID1, NOTCH1, SMAD5, CGRRF1, SOX2, EPOR, FTH1,
AHR, KITLG, TIE1, FTL, CHRFAM7A, MDFIC, PSG9, SLC39A5, CDX2, ECEL1, RNF141, SPTB, RHBG, EFNB2, PHLDA2, HBA2, CBLIF, FLT1, IGLJ2, HBA1, FOXF1, TGFB1, KDR, GLB1, MNX1,
SNX13, ASCL2, HBB, SNX2, GPI, TTC12, PNPLA1, CP, FLT3, ARHGEF15, TGFBR2, HAND1, GFI1B, IGKV1D-42, CLEC4F, THSD1, GC, VEGFA, ACP3, QKI, IGLJ3, KRT7, CSH1, POU5F1, NRP1,
RAPGEF2, MTTP, CSH2, NR6A1, SEPTIN7P2, DAB2, DOT1L, HAND2, ENPP2, APOA1, AGTR2, INS, CGNL1, GATA1, EPO, HMGA1, PNPLA4, TSPY1, HPX, KDM8, TEAD1, ANGPTL1, THPO, CD44, EGFL8,
APOB, WDR20, IL34, ACVRL1, NUDT5, CGGBP1, TP53, HBZ, TAGLN, CDX4, MECOM, SAGE1, PAXIP1, RASGEF1A, LDLR, MPL, ITGA2B, SEPTIN4, KLF10, GDF3, PRDM6, TTPA, LCN8, AHCTF1, SMARCA4,
GAGE12G, SNRPN, USP29, TSPY3, TSPY10, S100G, MAS1, WNT16, UTF1, SKP1, POU5F1B, STK3, FGF4, HIF1A, EPHB4, ATF7IP, PAX8, ALDH1A2, CIAO1, HOXB9, SPRY4, PIK3IP1, HNF1A, HLA-B, SLC39A8,
RPL6, CDK9, IGF1, TFAP2C, ESAM, SMAD2, PAXBP1, LPA, JAG1, SLC30A1, TRIM47, ANGPTL5, ZFYVE27, LYL1, IFITM2, DLK1, THAP11, PDGFRA, SLC30A4, TMPO, STK26, TGFBR1, IRX3, SLC43A1, AURKB,
TNRC6A, RHOJ, MDFI, CDH2, ALCAM, MRPL49, SLC13A4, VEZF1, NEK2, GMFG, PEX13, PEX3, ARNT, ERLIN2, RUNX1T1, TNFRSF8, SMAD9, TBP, NOTCH4, PATZ1, MRC1, DOK4, SOD2, DNAH8, CCT6A,
CRB3, RUNX3, GPRC5B, MEF2C, SHH, TUBA4A, PTPRB, EPB41L3, KLF2, ABHD2, FZD1, CAT, HP, CSF2, DPPA4, REM1, UBR2, COLEC10, HIPK1, MAP3K3, CSNK2B, AZIN1, BMP2, CDH1, HPR,
TRPV6, FES, UNC45B, FGF2, APOE, SLC13A1, SYNPO2, SMARCC2, HHEX, ZFP36L2, HEMGN, EMB, C1R, SOX15, INHA, DYNC1LI1, CD79A, COBL, PINX1, YAP1, HOXA9, SSRP1, SALL2, PTP4A2, EPAS1,
DHDH, H3-7, BAK1, PGK1, ABHD5, CHRD, H3-3A, H3-3B, NR5A1, RNF4, CXXC1, PODXL, ZNF331, ATP6V0A1, C1S, VAV1, LCTL, MT4, ZFAT, ANGPT1, SRY, HSD17B7, EGOT, EIF2B1, TNFSF8,
SNX1, DGCR8, CALB2, NFE2L3, ENG, SLC20A1, MRTFB, OTP, EP400, GGT1, PGF, GTF2IRD1, GAGE12F, PDPN, PGLYRP2, PDGFRB, RBP1, FOXL2, CD19, ZNF148, PCDH7, NOTCH2NLA, G6PD, NOTCH2, CT45A1,
DROSHA, SMAD6, SMARCA1, WNK1, HPN, RFK, TAF8, NPHP4, DDX24, NFIB, HNF1B, VDR, CNN1, PRDM1, NFIA, NR1D2, SLC9A3, CALB1, FOS, KRT20, KLF6, KIT, HAUS3, ZMIZ1, KLF3,
UBR5, KRT18, TUBA1C, ADCY7, HBD, UBP1, LATS1, JUN, DMTN, PTPRC, SLC26A7, DMRTA1, GSTA3, G6PC1, CDKN1C, IGLV7-43, GSTA4, GSTA2, RAG1, HRAS, GPER1, OTC, MTF1, FBXW7, RNASEH2A,
GSTA1, ITGB8, YY1, TCL1A, LAMA1, GGT6, ST14, LEPR, BIRC6, PTH, GGTLC1, CLEC12A, RELN
